Organism: Bos taurus
Source: Gene Ontology annotations
Aspect: molecular function
Evidence codes: IBA biological aspect of ancestor; IEA electronic annotation; ISS sequence or structural similarity

Genes annotated directly (2):
- LRP2 (LDL receptor related protein 2): enables, IBA
- ABHD2 (abhydrolase domain containing 2, acylglycerol lipase): enables, ISS

Genes annotated directly: enables, IEA (6):
- AMHR2
- CRYM (crystallin mu)
- MLNR (motilin receptor)
- MTNR1A (melatonin receptor 1A)
- NPR1 (natriuretic peptide receptor 1)
- RXFP1 (relaxin family peptide receptor 1)

Further genes annotated to more specific terms (39):
CMKLR1, RAMP2, MC3R, CSF2RA, EGFR, CRHBP, AR, LHCGR, GALR3, NR3C1, GHR, CALCR, GALR1, PTH1R, GPER1, ADRA2A, LEPR, DRD4, NPR3, VIPR1, SLC40A1, EDNRB, PDE3A, ATP1A2, GHRHR,
CALCRL, ADRA2C, ADRA2B, NPR2, ADIPOR2, ADRB3, SCTR, ALDH1A3, PRLR, INHBA, IDE, GIPR, IL23R, CTSH

GO term: hormone binding
Binding to an hormone, a naturally occurring substance secreted by specialized cells that affect the metabolism or behavior of cells possessing functional receptors for the hormone. Hormones may be produced by the same, or different, cell as express the receptor.
Identifier: GO:0042562
Parent terms: is a binding
Child terms with annotated genes: androgen binding (1); peptide hormone binding (25); choriogonadotropin hormone binding (1); epidermal growth factor binding (1); epinephrine binding (5); adiponectin binding (1); thyroid hormone binding (3); estrogen binding (1); steroid hormone binding (3)
